Organism: Homo sapiens
Source: miEAA, NPInter mature

microRNAs (49):
hsa-miR-103a-2-5p, hsa-miR-106a-3p, hsa-miR-1271-3p, hsa-miR-129-5p, hsa-miR-1306-3p, hsa-miR-130a-3p, hsa-miR-144-3p, hsa-miR-154-3p, hsa-miR-15b-5p, hsa-miR-16-1-3p, hsa-miR-182-3p, hsa-miR-188-3p, hsa-miR-190a-5p, hsa-miR-190b-5p, hsa-miR-195-3p, hsa-miR-199a-5p, hsa-miR-199b-5p, hsa-miR-200b-5p, hsa-miR-200c-3p, hsa-miR-204-3p, hsa-miR-211-3p, hsa-miR-214-5p, hsa-miR-216a-3p, hsa-miR-218-1-3p, hsa-miR-28-3p,
hsa-miR-296-3p, hsa-miR-329-3p, hsa-miR-340-5p, hsa-miR-362-5p, hsa-miR-3681-3p, hsa-miR-370-3p, hsa-miR-371a-3p, hsa-miR-374c-5p, hsa-miR-375-3p, hsa-miR-410-3p, hsa-miR-424-5p, hsa-miR-429, hsa-miR-455-3p, hsa-miR-4735-5p, hsa-miR-489-3p, hsa-miR-497-3p, hsa-miR-500b-5p, hsa-miR-503-3p, hsa-miR-506-3p, hsa-miR-532-3p, hsa-miR-543, hsa-miR-582-3p, hsa-miR-655-3p, hsa-miR-6866-3p

microRNA set: NONHSAG013514
